# RNF32

Organism: Homo sapiens
Source: Harmonizome dataset Pathway Commons Protein-Protein Interactions
Set type: interacting protein
Association: protein-protein associations from low-throughput or high-throughput protein-protein interaction data
Measurement: association by data aggregation

ring finger protein 32. The protein encoded by this gene contains two RING ring finger motifs. RING finger motifs are present in a variety of functionally distinct proteins and are known to be involved in protein-DNA or protein-protein interactions. This gene was found to be expressed during spermatogenesis, most likely in spermatocytes and/or in spermatids. Alternative splicing of this gene results in multiple transcript variants. [provided by RefSeq, Apr 2015] (NCBI Entrez Gene Database, 140545)

Genes (43):
NOS3 PSEN1 FBXL12 IFIT3 PRDX2 APOE UBE2K PRAM1 IFIT5 EXOSC1 FARSA RAB3D CDK5 EXOC6 CEP55 NRF1 PAXIP1 MKRN3 GCDH CYP2C9 BLMH LONP1 FBXW4 FIBP RAD23A
STAMBPL1 CDC37 MNAT1 LOXL4 ELAVL3 ECSIT MAST1 RAB3A APP LZTS2 TRIM23 TRIM74 PSEN2 HOXC4 A2M CYP2C8 OGA RPP30

Link: http://www.ncbi.nlm.nih.gov/gene/140545
